Transcription factor: ETV4 (ETS variant transcription factor 4)
Species: Homo sapiens
Database: ChEA3 tissue library, brain
Content: genes co-expressed with the factor in samples of this tissue

Co-expressed genes (300):
SPRY1, DUSP6, SPRY4, TRIB2, ETV5, FABP7, CA12, SPRY2, SFTA3, CALU, HMGCS1, ITGB5, EIF4G2, ELOVL2, SEMA6D, STT3A, SEMA6A, LAMC1, RHOJ, ADAM9, BZW1, SAT1, TMBIM6, CAMK2D, FNDC3B,
SNRPGP10, IQGAP1, LTBP1, PPIB, IDH1, SLFN12, CDC42, PTPRZ1, RAB31, DUSP4, MARCKS, ANXA5, ELK3, ADAMTS3, ARL6IP1, EHD4, SH3BP4, MT-CYB, KLHDC8A, PARP9, CD164, MORF4L1, DDX3X, BMPR1A, TASOR,
FAT1, SLC38A2, ZNF436, TEAD1, CDCP1, PHLDA1, ARHGAP18, PAICS, CSNK1A1, ITGB1, CCDC80, CDK6, DCTN4, VCL, CDH6, S100A11, RP11-345E19.2, RND3, ADAM12, NHSL1, ROBO1, EPS8, GLIS3, ACLY, FKBP9,
PON2, ANXA1, RSPRY1, SLC26A2, ABTB2, REV3L, COPB1, MAML2, CRH, WDR1, PIM2, CTTN, HIF1A, TCF12, C6orf62, VGLL3, HSPA8, SH3PXD2B, NKX2-1, CTNNB1, MYL6, GNAI3, TENT5A, MYL12B, RP11-21M7.2,
MAGT1, KIRREL1, SLC39A9, CANX, NRP1, HACD3, CAP1, VPS35, SEC24A, HSPE1-MOB4, NEDD1, LAMA4, CDK1, SALL2, PAIP1, LIMA1, DLG5, AP3M1, FOXM1, SLC16A1, NRP2, ALDH9A1, SRSF6, SEL1L3, NKX1-2,
ZFAND6, ADGRG6, ABCE1, ALK, WWTR1, ARSJ, GNG12, NUP155, PTN, LRRN3, ACTB, WEE1, ITPRID2, XPO1, RSU1, BCAR3, GPC6, CRK, PPP1CB, PTPRG, MMP16, LCLAT1, SEPTIN2, CCNG1, RP11-568K15.2,
F2RL1, CD44, PLOD1, ZMPSTE24, ARF4, PGM3, CLIC1, MED14, ZNF12, NUP205, DCBLD2, TMEM263, RHOC, MAP3K1, DDAH1, ST6GALNAC5, HSP90B1, TNC, SHC1, CPD, NBPF14, MSN, NOTCH2, ELOVL5, RACGAP1,
LAPTM4A, TGIF1, NRAS, PTPN12, SF3B1, EPCIP, CMTR2, SSR1, MAF, H3C13, CPNE3, OCIAD2, RP11-673C5.1, ZFP42, MCC, VANGL1, CORO1C, SALL3, NEK6, TAGLN2, EDNRB, MEX3C, TMED7, MORF4L2, POU5F1,
ARAP3, JKAMP, VAT1, RBM12, MYL12A, TMEM64, FLOT2, PRKD3, TRAM2, LPCAT2, S100A10, NECTIN3, SPATA6, ACTR3, PLAT, SELENON, GAPDH, NUP43, CTNND1, LDHAL6CP, CD59, HEG1, EYA4, YWHAQ, SEPTIN7,
DNAJC13, ADAMTS16, MOXD1, DDX5, ANXA2, HTRA4, MYO1E, CRIPTO, STK17A, P4HA1, TMEM167A, SDCBP, SEPTIN11, CAPZA1, GSTP1, SLC35A5, SCYL2, KITLG, NT5DC2, LIFR, EMP1, GDI2, WTAP, AIMP1, IL17RD,
ARPC5, IGDCC4, CGGBP1, SCD, LDLRAD3, RP11-777B9.4, TM9SF3, CTNNA1, RAVER1, PRPF40A, SLC20A1, NPAS3, NLGN4X, TMED10, CFI, ADGRL4, TRIM28, DNAJC3, PLOD2, PXN, SARNP, CPNE8, ARF6, HEATR5A, P3H2,
PDGFC, SET, HAT1, NREP, FZD3, OSMR, CNOT9, PPP1R12A, TOP2A, MMADHC, MED21, SRSF3, KLHL9, ARHGAP1, NEMP1, CHD1, RARS1, PARP14, EPHA1, RP11-550I24.3, ABCD3, XPOT, ORM2, ORC3, ADM
